Phenotype: establishment or maintenance of apical/basal cell polarity
Species: Danio rerio
Database: ZFIN single-gene phenotypes, by affected structure or process
Description: Any cellular process that results in the specification, formation or maintenance polarization of a cell's architecture along its apical/basal axis so that the apical and basal regions of the cell have different membrane, extracellular matrix and sub-membrane cellular components.
Identifier: GO:0035088
Parent terms: is a establishment or maintenance of bipolar cell polarity
Child terms with annotated genes: establishment of apical/basal cell polarity (3); maintenance of apical/basal cell polarity (5); establishment or maintenance of epithelial cell apical/basal polarity (10)
Aspect: biological process

Genes whose perturbation gives this phenotype (5):
- ahctf1 (AT-hook containing transcription factor 1): (disrupted) ahctf1<ti262c/ti262c> ZDB-PUB-090406-2
- crb2a (crumbs cell polarity complex component 2a): (disrupted) crb2a<m289/m289> ZDB-PUB-100119-19
- dctn2 (dynactin subunit 2): (disrupted) dctn2<jj50/jj50>; mi2001Tg ZDB-PUB-090814-9
- pals1a (protein associated with LIN7 1, MAGUK p55 family member a): (disrupted) pals1a<m520>; twu34Tg ZDB-PUB-070210-8; (disrupted) pals1a<m520/m520> ZDB-PUB-100119-19
- ptprbl (protein tyrosine phosphatase receptor type B, like): (disrupted) y1Tg + MO2-ptprbl ZDB-PUB-130418-14; (disrupted) y1Tg + MO1-ptprbl ZDB-PUB-130418-14

Further genes annotated to more specific terms (9):
- cdh2 (cadherin 2, type 1, N-cadherin (neuronal))
- dnaaf11 (dynein axonemal assembly factor 11)
- egfl7 (EGF like domain multiple 7)
- epb41l5 (erythrocyte membrane protein band 4.1 like 5)
- lama1 (laminin subunit alpha 1)
- lin7c (lin-7 cell polarity scaffold C)
- pard3ab (par-3 family cell polarity regulator alpha, b)
- prkci (protein kinase C, iota)
- rras (RAS related)
